protein-arginine N-methyltransferase activity (GO:0016274)
Caenorhabditis elegans, WormEnrichr library GO Molecular Function AutoRIF Predicted zscore

Set type: genes predicted for the term from their co-expression with genes already linked to it

Genes (200):
tim-1, pcmd-1, citk-2, snfc-5, C07D10.5, wnk-1, arrd-1, sdc-2, K05C4.9, ama-1, isw-1, F25G6.1, ddx-17, npp-21, him-1, C39B5.2, hel-1, dpy-21, Y79H2A.3, sys-1, nfi-1, lin-49, scc-3, let-363, ubr-4,
htz-1, ubc-3, trr-1, C43H6.4, skp-1, set-16, xpo-1, cec-4, phf-10, F16B12.6, kle-2, ssl-1, nono-1, zen-4, bltp-2, unc-37, swsn-9, cec-5, inx-3, pkn-1, ndc-80, hcp-6, ZK1053.4, nrde-3, spt-5,
gei-6, coh-1, bra-1, alg-2, pig-1, Y73B3A.3, hrg-13, F44F1.6, rha-1, efl-1, atz-1, Y82E9BR.17, C01G6.3, C35E7.5, mtr-4, F33H2.3, lin-13, bath-9, etc-1, smgl-2, smk-1, top-2, Y82E9BR.1, lex-1, T23C6.4,
C17E4.20, snpc-4, M02D8.3, Y77E11A.23, pes-2.1, F54D5.5, M03D4.5, Y43H11AL.1, dpy-27, dpy-26, sdc-1, cht-1, sftb-1, pola-1, pole-1, T24B8.7, cdh-4, taf-1, gcn-2, dsh-2, gei-4, spdl-1, aspm-1, smc-4, C03A7.2,
cdc-5L, ain-2, hmg-1.2, swsn-4, rbr-2, xnp-1, dcr-1, citk-1, fcd-2, hcf-1, fbxc-40, apc-1, T24B8.3, cfim-2, hlh-2, pqe-1, cec-8, K07E3.2, ztf-29, F12F6.1, bet-2, die-1, cav-1, ubr-5, gfi-3,
lin-12, unc-40, attf-2, swsn-6, rgr-1, pqn-65, penr-1, F54B3.1, fbxc-51, bmk-1, ZK154.5, aly-3, pbrm-1, inx-2, npp-3, swsn-7, pxd-1, ani-1, unc-84, let-765, pes-2.2, teg-4, let-418, mes-3, mtm-3,
mep-1, spr-4, hmp-1, chd-7, puf-12, hrpr-1, EEED8.15, sms-2, cpsf-3, apr-1, dnc-1, lin-35, rig-4, chd-3, evl-14, swan-1, rad-54.L2, epg-7, let-526, smrd-1, edc-4, capg-1, cdl-1, prp-8, emb-5,
chdp-1, toe-1, F46H5.4, cnt-2, mcd-1, set-1, ctf-18, lin-53, knl-2, atm-1, egl-27, sex-1, T05H10.4, nurf-1, spr-5, mcm-7, tebp-1, smc-3, syf-3, tam-1, cyk-4, mig-38, set-10, dpy-28, adr-1
